# cytochrome-c oxidase deficiency disease

Organism: Homo sapiens
Source: Harmonizome dataset DISEASES Curated Gene-Disease Association Evidence Scores
Set type: disease
Association: gene-disease associations by integrating evidence from manual literature curation
Measurement: association by literature curation

OMIM mapping confirmed by DO. [SN]. (Human Disease Ontology, DOID_3762)

Genes (9):
- SCO1 (synthesis of cytochrome C oxidase 1)
- SCO2 (synthesis of cytochrome C oxidase 2)
- LRPPRC (leucine rich pentatricopeptide repeat containing)
- FASTKD2 (FASTK mitochondrial RNA regulator 2)
- COX10 (cytochrome c oxidase assembly factor heme A:farnesyltransferase COX10)
- COX15 (cytochrome c oxidase assembly factor COX15)
- COX6B1 (cytochrome c oxidase subunit 6B1)
- TACO1 (translational activator of cytochrome c oxidase I)
- SURF1 (SURF1 cytochrome c oxidase assembly factor)
